regulation of transcription by glucose (GO:0046015)
Danio rerio, FishEnrichr library GO Biological Process GeneRIF Predicted zscore

Set type: genes predicted for the term from their co-expression with genes already linked to it

Genes (90):
- foxa2 (forkhead box A2)
- jam3b (junctional adhesion molecule 3b)
- npc1 (Niemann-Pick disease, type C1)
- sycp1 (synaptonemal complex protein 1)
- nusap1 (nucleolar and spindle associated protein 1)
- plxnb2a.1 (plexin b2a, tandem duplicate 1)
- ephb4b (eph receptor B4b)
- mttp (microsomal triglyceride transfer protein)
- foxa3 (forkhead box A3)
- dtnba (dystrobrevin, beta a)
- dmrt1 (doublesex and mab-3 related transcription factor 1)
- krt8 (keratin 8)
- tfr2 (transferrin receptor 2)
- hoxb1a (homeobox B1a)
- rab11a (RAB11a, member RAS oncogene family)
- kif17 (kinesin family member 17)
- col18a1a (collagen type XVIII alpha 1 chain a)
- agt (angiotensinogen)
- ajuba (ajuba LIM protein)
- mthfd1b (methylenetetrahydrofolate dehydrogenase (NADP+ dependent) 1b)
- slco1d1 (solute carrier organic anion transporter family, member 1D1)
- ahi1 (Abelson helper integration site 1)
- cdkl1 (cyclin dependent kinase like 1 (CDC2 related kinase))
- cers2b (ceramide synthase 2b)
- myo1b (myosin IB)
- dio1 (iodothyronine deiodinase 1)
- myh10 (myosin, heavy chain 10, non-muscle)
- lamb1a (laminin subunit beta 1a)
- alcamb (activated leukocyte cell adhesion molecule b)
- sec31a (SEC31 homolog A, COPII coat complex component)
- cad (carbamoyl-phosphate synthetase 2, aspartate transcarbamylase, and dihydroorotase)
- sdc2 (syndecan 2)
- ruvbl2 (RuvB-like AAA ATPase 2)
- erbb2 (erb-b2 receptor tyrosine kinase 2)
- foxj1a (forkhead box J1a)
- gata6 (GATA binding protein 6)
- odad3 (outer dynein arm docking complex subunit 3)
- igf1ra (insulin like growth factor 1a receptor)
- frem1b (Fras1 related extracellular matrix 1b)
- tfa (transferrin-a)
- igfbp2a (insulin like growth factor binding protein 2a)
- wee1 (WEE1 G2 checkpoint kinase)
- iars1 (isoleucyl-tRNA synthetase 1)
- drc4 (dynein regulatory complex subunit 4)
- leg1.1 (liver-enriched gene 1, tandem duplicate 1)
- shbg (sex hormone-binding globulin)
- mmp14b (matrix metallopeptidase 14b (membrane-inserted))
- vclb (vinculin b)
- lama1 (laminin subunit alpha 1)
- plod1a (procollagen-lysine, 2-oxoglutarate 5-dioxygenase 1a)
- cyp2aa9 (cytochrome P450, family 2, subfamily AA, polypeptide 9)
- cemip2 (cell migration inducing hyaluronidase 2)
- csnk1da (casein kinase 1, delta a)
- fzd2 (frizzled class receptor 2)
- cav1 (caveolin 1)
- dnaaf4 (dynein axonemal assembly factor 4)
- cxadr (CXADR cell adhesion molecule)
- apoba (apolipoprotein Ba)
- rpl5a (ribosomal protein L5a)
- pkd2 (polycystic kidney disease 2)
- aldh1l1 (aldehyde dehydrogenase 1 family, member L1)
- cep72 (centrosomal protein 72)
- met (MET proto-oncogene, receptor tyrosine kinase)
- aspm (assembly factor for spindle microtubules)
- paics (phosphoribosylaminoimidazole carboxylase, phosphoribosylaminoimidazole succinocarboxamide synthetase)
- itgb1a (integrin subunit beta 1a)
- creb3l2 (cAMP responsive element binding protein 3 like 2)
- mmp15b (matrix metallopeptidase 15b)
- gsdf (gonadal somatic cell derived factor)
- daw1 (dynein assembly factor with WD repeats 1)
- gpx4a (glutathione peroxidase 4a)
- csad (cysteine sulfinic acid decarboxylase)
- cfap53 (cilia and flagella associated protein 53)
- prpf8 (pre-mRNA processing factor 8)
- slc16a7 (solute carrier family 16 member 7)
- dusp6 (dual specificity phosphatase 6)
- inppl1a (inositol polyphosphate phosphatase like 1a)
- ift54 (intraflagellar transport 54)
- cdh2 (cadherin 2, type 1, N-cadherin (neuronal))
- f10 (coagulation factor X)
- pard6gb (par-6 family cell polarity regulator gamma b)
- tp53bp2a (tumor protein p53 binding protein, 2a)
- fn1a (fibronectin 1a)
- leg1.2 (liver-enriched gene 1, tandem duplicate 2)
- cd2ap (CD2 associated protein)
- rock2a (rho-associated, coiled-coil containing protein kinase 2a)
- kif11 (kinesin family member 11)
- yap1 (Yes1 associated transcriptional regulator)
- dlc (deltaC)
- aldh1a2 (aldehyde dehydrogenase 1 family, member A2)
